Organism: Homo sapiens
Source: UniBind robust binding sites (part 9 of 10)
Method: ChIP-seq peaks with a well-placed motif match, within 1000 bases of a transcription start site; from most of the collection's experiments

Genes with a site, most supported first, continued:
ENSG00000230199, LINC01347, MIR4677, AL590483.1, CYCSP5, KIF26B-AS1, AC118555.1, SMYD3, ENSG00000252011, MIR3916, AC104335.1, OR2B11, OR14L1, OR2L5, OR2L2, ZNF672, PGBD2, IL9RP2, AL513304.1, AL441943.2, ENSG00000289597, AL356433.1, AL513303.1, ENSG00000233117, LOC105376381,
ENSG00000289934, ENSG00000238266, LINC00706, ENSG00000285845, ENSG00000230121, TAF3, ENSG00000225053, AC044784.1, LOC124902542, SFTA1P, PROSER2, SEC61A2, CAMK1D, ENSG00000289395, AL731559.1, MIR4481, AL355870.1, NMT2, ENSG00000228181, MINDY3, AC067747.1, VIM-AS1, ENSG00000234961, ST8SIA6-AS1, AC069023.1,
MALRD1, AL590378.1, ENSG00000238246, AC069549.2, AMD1P1, LINC02643, AL359697.1, COMMD3, COMMD3-BMI1, BMI1, AL158211.2, AL158211.4, LINC01516, RNA5SP307, ENSG00000290434, RN7SKP132, MRPS21P5, ENSG00000282996, ENSG00000237746, RN7SKP39, WAC, DNM1P17, ENSG00000213778, LOC105376479, AL359546.1,
AL158834.2, RNU6-1244P, ENSG00000286409, AL121748.1, AL353600.1, ENSG00000288987, ENSG00000226386, RNU7-77P, ENSG00000287528, ENSG00000288893, ZNF248, RNU6-795P, LINC00839, EIF2AP4, ALOX5, SNORA74C-1, ANXA8L1, ENSG00000285402, GPRIN2, FRMPD2, ENSG00000248682, WDFY4, VSTM4, TIMM23B-AGAP6, TIMM23B,
PARG, ASAH2, ASAH2B, AL589794.2, ENSG00000236944, AL731537.2, UBE2D1, ENSG00000254271, CDK1, CABCOCO1, ENSG00000234489, LOC105378333, ENSG00000277056, ENSG00000213606, CCAR1, ENSG00000232734, ENSG00000233197, NEUROG3, ENSG00000229097, ADAMTS14, PCBD1, SLC29A3, AC016542.1, ENSG00000232646, PPP3CB-AS1,
VCL, AC010997.3, ENSG00000272692, AC010997.5, POLR3A, AL356753.1, AL132656.3, NUTM2B-AS1, NUTM2E, LOC642361, ENSG00000279359, TSPAN14, GPR15LG, LINC01519, LOC105378402, OPN4, ENSG00000289258, AGAP11, BMS1P3, ENSG00000272508, AL136982.3, AL138767.1, KLLN, MLDHR, RPL11P3,
LOC124900295, MIR4679-2, MIR4679-1, SLC16A12-AS1, AL390862.1, ENSG00000289580, HECTD2, FGFBP3, IDE, EXOC6, PDE6C, AL389885.1, CYP2C18, ENSG00000234026, CCNJ, MIR607, LOC112268065, ARHGAP19-SLIT1, GOLGA7B, GOLGA7B-DT, R3HCC1L, MIR6507, DNMBP, ERLIN1, CHUK,
ENSG00000227492, ENSG00000231188, HIF1AN, AL133387.1, MIR3158-1, MIR3158-2, ENSG00000224302, SLC68A1, ENSG00000235266, ENSG00000232728, XIAPP1, LOC105378482, AL136368.1, MIR4680, AC021035.1, ZDHHC6, VTI1A, MIR4295, ENSG00000234393, ENSG00000288933, ATRNL1, PNLIPRP1, AL391988.1, ENSG00000258114, EMX2OS,
ENSG00000234522, LINC01153, AL731566.3, CUZD1, C10orf88, AL357127.1, ABRAXAS2, ENSG00000289280, TEX36-AS1, EDRF1, EDRF1-DT, AL158835.2, RNA5SP328, CLRN3, EBF3, LOC124900609, ECHS1, AL360181.4, MTG1, SNORA52, AP006621.1, DUSP8, KRTAP5-AS1, LSP1, AC132217.2,
ENSG00000276494, TRPC2, STIM1, STIM1-AS1, MIR4687, OR52B4, OR51F3P, OR51T1, OR51P1P, OR52A5, HBB, ENSG00000285498, BGLT3, OR51B5, LOC100418885, TRIM6, TRIM5, OR52N4, OR52Q1P, OR56A4, ENSG00000289150, ENSG00000234895, OR56B3P, FHIP1B, CNGA4,
ZNF214, NLRP14, OLFML1, PPFIBP2, OVCH2, AC116456.1, TUB-AS1, AKIP1, ENSG00000289518, GALNT18, MIR8070, DKK3, MICAL2, LOC105376556, SNORD14B, SNORD14A, USH1C, MRGPRX13P, LDHC, ENSG00000256464, MISFA, TMEM86A, ENSG00000254966, ZDHHC13, CSRP3,
SLC6A5, ENSG00000277803, LUZP2, MIR610, AC090791.1, EEF1A1P47, ARL14EP, ARL14EP-DT, ENSG00000254584, ENSG00000227160, ENSG00000273677, CSTF3, CSTF3-DT, ENSG00000254537, CIR1P3, PDHX, TRIM44, ENSG00000254668, API5, ACCS, RPL34P22, AC103681.2, ENSG00000255267, AC018716.1, CRY2,
MDK, ENSG00000244313, CKAP5, LRP4-AS1, AC021573.1, AC090589.3, PACSIN3, AC018410.2, PSMC3, RAPSN, RNA5SP340, OR4C9P, PHKG1P3, TRIM51, OR5I1, OR8J3, SLC43A3, MED19, SELENOH, OR9Q1, ENSG00000186508, OR5BL1P, OR10W1, ENSG00000255299, FAM111B,
FAM111A-DT, LOC100422399, RN7SKP192, OOSP3, MS4A15, TMEM109, TMEM216, ENSG00000289268, TUT1, ENSG00000255508, LRRN4CL, SNHG1, SNORD28, SNORD25, SNORD27, SNORD26, SLC22A24, VEGFB, PLCB3, PPP2R5B, SNX15, ENSG00000270775, MASCRNA, FAM89B, MIR4690,
RNASEH2C, C11orf68, SART1, CST6, RAB1B, ENSG00000254762, AP001107.3, RIN1, DPP3, ENSG00000255517, RBM14, RBM14-RBM4, SPTBN2, LRFN4, AP001885.3, POLD4, CORO1B, AIP, PITPNM1, ENSG00000283257, NDUFV1, NDUFV1-DT, UNC93B1, CPT1A, AP003071.4,
TPCN2, LTO1, FGF19, ENSG00000289074, ACTE1P, DEFB130C, TOMT, FOLR3P1, FOLR1-AS1, RNU6-672P, PLEKHB1, ENSG00000256098, RPL21P95, ENSG00000255115, KCTD14, RNU6-544P, LINC02734, CCDC89, PICALM, CCDC81, OR7E2P, ENSG00000280339, ENSG00000279701, RAB38, MIR3166,
H3P34, LINC02756, ENSG00000278859, ENSG00000279454, VSTM5, MTMR2, MAML2, LINC02737, CNTN5, PLS1P1, CEP126, CFAP300, AP000942.2, TMEM123-DT, MMP27, LOC100421658, RNU4-55P, ENSG00000255065, AP003049.2, RDX, AP003973.2, LAYN, PIH1D2, NKAPD1, NCAM1-AS2,
NXPE4, PAFAH1B2, ENSG00000254678, MPZL2, ENSG00000280032, TTC36, ARCN1, AP002954.2, AP004609.1, BCL9L, UPK2, AP003392.4, MFRP, GRIK4, TECTA, ENSG00000289391, AP001924.1, ENSG00000254572, GRAMD1B, ENSG00000290668, OR8Q1P, CCDC15, CCDC15-DT, RNU2-35P, DDX25,
PUS3, CDON, ST3GAL4, AP003121.1, ENSG00000289936, ETS1, KCNJ5-AS1, ENSG00000274197, LINC02873, NTM-AS3, ENSG00000213153, B3GAT1-DT, AP004550.1, IQSEC3, SLC6A13, KDM5A, AC006205.1, AC005342.2, ENSG00000151067, FKBP4, ENSG00000256030, PARP11, DYRK4, AKAP3, ENSG00000255639,
AC006063.4, LOC390282, AC005840.2, TAPBPL, IFFO1, RNU6-781P, MLF2, ENSG00000111671, RPL13P5, U47924.1, AC006511.6, ENSG00000284697, ENSG00000280345, MFAP5, ENSG00000256004, ENSG00000256661, ENSG00000256720, LOC374443, CLEC7A, KLRC2, ENSG00000255641, PRB3, ENSG00000256237, BCL2L14, RPL21P100,
CDKN1B, MIR613, LINC01559, AC007527.2, LOC105369668, RNU6-491P, ENSG00000214772, ENSG00000256283, AC073651.1, EEF1A1P4, ENSG00000256287, IAPP, RPS27P22, LINC00477, ENSG00000256852, AC022509.4, AC055720.2, RNA5SP354, ITPR2, KLHL42, MANSC4, AC009318.4, AC009318.2, AC009320.1, LINC02386,
IPO8, AC012673.1, ENSG00000256984, LINC02387, DENND5B, ENSG00000256987, ENSG00000244743, ENSG00000274293, ALG10B, RPL30P13, ZCRB1, AC079600.3, NELL2, LOC124902923, AC079906.1, AC008083.4, TMEM106C, RPL37P19, PFKM, ASB8, ENSG00000257885, H1-7, WNT10B, WNT1, ENSG00000258101,
ENSG00000242041, LINC02395, DIP2B, POU6F1, ACVRL1, AC025259.1, KRT81, KRT6C, ENSG00000257343, BTBD10P1, KRT79, ENSG00000257389, TNS2, ITGB7, SLC61A1, PFDN5, ENSG00000288663, MYG1, MYG1-AS1, LOC100419830, HOXC11, AC012531.1, HOXC5, TESPA1, AC027287.2,
OR6C6, OR6C4, ENSG00000290754, ENSG00000257966, ENSG00000257569, CDK2, PMEL, AC025162.1, RPL41, ANKRD52, CS, ENSG00000257303, MIP, ENSG00000257576, LOC124900330, TAC3, LRP1, R3HDM2-DT, B4GALNT1, RNU6-871P, ENSG00000257146, USP15, MIR6125, ENSG00000287618, WIF1,
ENSG00000256083, RPL21P18, LLPH, LLPH-DT, NTAN1P3, AC078777.1, ENSG00000256835, IL26, NUP107, BEST3, AC025575.1, ENSG00000258064, LINC02445, ENSG00000257364, ATXN7L3B, ENSG00000257998, GLIPR1L2, LINC01490, PPFIA2-AS2, RPS4XP15, TMTC3, CEP290, LINC02458, AC024909.1, AC010201.2,
AC009522.1, AC084365.1, EPYC, LUM, AC126175.2, LINC02391, ENSG00000258012, LINC02412, MRPL42, PLXNC1, RN7SL483P, RPL14P4, ENSG00000289437, ENSG00000289510, METAP2, LINC02410, PAFAH1B2P2, ANKS1B, ENSG00000279148, ENSG00000257489, GOLGA2P5, SCYL2, DEPDC4, NR1H4, ENSG00000258033,
UTP20, RNY1P16, RNU6-172P, RNU6-1183P, ENSG00000258153, LINC00485, GLT8D2, C12orf75-AS1, ENSG00000257773, ENSG00000257119, RNA5SP371, PRDM4-AS1, ENSG00000256262, RNA5SP372, UNG, FAM222A, C12orf76, TCTN1, CUX2, MAPKAPK5, MAPKAPK5-AS1, ENSG00000292259, NAA25, RPL6, LHX5,
ENSG00000257935, AC009731.1, LOC105369995, ENSG00000258244, AC008125.1, ENSG00000257407, ENSG00000257683, AC125603.1, AC026368.1, FBXO21, VSIG10, LOC105370024, BICDL1, AC069234.2, C12orf43, CAMKK2, AC084018.2, BCL7A, DIABLO, ENSG00000289831, MIR3908, ENSG00000279953, ATP6V0A2, ENSG00000286092, DNAH10,
AC068790.2, AC068790.6, MIR6880, MIR5188, DHX37, AACS, ENSG00000280364, ENSG00000255595, ENSG00000286386, ENSG00000255900, AC006065.4, ENSG00000256128, AC068787.5, LOC100419932, LINC02368, ENSG00000279180, ENSG00000256630, ENSG00000256906, RIMBP2, ULK1, SNORA49, AC137590.2, FBRSL1, ANKLE2, ZNF891,
ZNF10, ENSG00000256825, MPHOSPH8, ST6GALNAC4P1, GJB6, IL17D, AL161772.1, ENSG00000180172, ENSG00000225585, NME1P1, ENSG00000225777, ENSG00000234627, LINC00415, AL138966.2, CDK8, RASL11A, RNU6-70P, ENSG00000229609, RNY1P1, ENSG00000289827, LNX2, ENSG00000186184, ENSG00000247381, CDX2, UBL3,
AL354674.1, ENSG00000232117, LINC00385, LINC00427, ENSG00000229715, ENSG00000215515, PDS5B, AL138820.1, ENSG00000230300, STARD13, CCNA1, ENSG00000215486, LINC01048, ENSG00000236354, COG6, FOXO1, ENSG00000211491, LOC105370174, MIR5006, DGKH, RPL36P19, SERP2, ENSG00000225727, TSC22D1-AS1, LINC00330,
RN7SKP4, HTR2A, MED4-AS1, ITM2B, RB1, RB1-DT, PPP1R26P1, LINC00462, FNDC3A, ENSG00000176882, ENSG00000275559, ENSG00000186047, LOC101929657, ENSG00000272281, THSD1, VPS36, PCDH8, OLFM4, AL136359.1, ENSG00000234421, DIAPH3-AS1, TDRD3, RNA5SP31, ENSG00000206854, LINC00395,
ELL2P3, KLHL1, ATXN8OS, RPS10P21, AL159972.1, AC000403.1, ACOD1, SCEL, ENSG00000281721, AL158064.1, ENSG00000226683, ENSG00000231222, SLITRK1, ENSG00000226370, LINC00351, ENSG00000285699, ENSG00000261666, ENSG00000292285, SOX21, SOX21-AS1, RAP2A, AL442067.3, AL359502.2, ENSG00000260992, AL355338.1,
LINC00554, GGACT, TPP2, AL137246.1, ENSG00000275502, AL359436.1, AL136964.1, ENSG00000229792, AL163541.1, ENSG00000279237, COL4A2, PRECSIT, ENSG00000229152, SPACA7, ENSG00000235280, AL356740.2, TMEM255B, ENSG00000233695, AL160396.1, OR4Q3, LOC100421751, OR4K1, OR11P1P, ENSG00000290703, ENSG00000259162,
ENSG00000291038, EGILA, RNASE6, SLC39A2, ZNF219, TMEM253, LOC100129923, RN7SL650P, TRAV8-2, TRAV13-2, TRAV26-1, TRAV27, TRAV33, TRAV40, ENSG00000256221, TRDJ1, TRDD3, TRAJ51, TRAJ41, TRAJ32, TRAJ31, TRAJ4, TRAJ3, DAD1, C14orf119,
SLC7A8, RNF212B, ENSG00000270433, ENSG00000290642, AP1G2, LOC105370409, ENSG00000259334, AL110292.1, ENSG00000257523, RNU6-1234P, COCH, MIR624, HECTD1, AL355112.1, ENSG00000289111, RNU6-1261P, RPL23AP70, SEPTIN7P1, PSMA6, AL162311.1, AL133304.1, SLC25A21-AS1, LINC00517, SSTR1, ENSG00000286123,
ENSG00000286099, ENSG00000258536, ENSG00000258828, ENSG00000259019, RRAGAP1, PRPF39, MDGA2, ENSG00000289531, RN7SKP193, VCPKMT, AL358334.4, TRIM9, ENSG00000258694, ENSG00000261208, ENSG00000258503, ENSG00000258993, AL359792.1, SAMD4A, RNU6ATAC9P, MIR4308, ENSG00000289523, ENSG00000258469, LOC102723670, AL355073.2, OTX2-AS1,
AP5M1, EXOC5, LOC100420347, ENSG00000243023, RN7SL598P, ENSG00000258782, CCDC175, RTN1, RPL37P5, SIX1, CDC50B, ENSG00000288928, RAB15, MIR4708, FUT8, TMEM229B, PLEKHH1, ENSG00000258626, ENSG00000258466, RPL21P9, ENSG00000287385, ENSG00000289180, ADAM20P1, TMEM183AP4, AC004817.5,
RGS6, AC005225.2, AC006146.1, ALDH6A1, ABCD4, SYNDIG1L, LOC100419503, METTL5P1, PGF, MLH3, AF111167.1, ENSG00000258578, VASH1, AF111169.3, RN7SKP17, RN7SL356P, AC007686.2, AF099810.1, TSHR, ENSG00000258915, ENSG00000242163, GPR65, ZC3H14, EFCAB11, ENSG00000259053,
ENSG00000258544, DGLUCY, CCDC88C, LINC02287, ASB2, CCDC197, DDX24, IFI27L1, ENSG00000289541, SERPINA12, SYNE3-AS1, SCARNA13, GLRX5, ENSG00000275033, TCL1B, ENSG00000257275, ENSG00000271358, LOC105370654, ENSG00000289137, DEGS2, RN7SL523P, LINC00523, SNORD114-20, SNORD114-23, SNORD114-24,
LINC02285, LOC124903386, AL359682.1, AL137779.1, RPL23AP11, BAG5, COA8, ENSG00000256500, AL049840.5, AL132712.2, RD3L, RN7SL634P, ADSS1, ENSG00000279140, AL583810.1, ENSG00000254045, IGHV4-34, IGHV3-72, LOC283683, ENSG00000277755, CYFIP1, TUBGCP5, ENSG00000214265, SNURF, SNORD115-19,
SNORD115-27, SNORD115-46, ATP10A, RPL9P26, GABRG3, RN7SL719P, ENSG00000248334, GOLGA8M, AC107980.1, WHAMMP4, ENSG00000290886, ENSG00000103832, ENSG00000259720, LOC124900362, LOC107984761, ENSG00000259287, AC009268.2, AVEN, KATNBL1, TUBAP11, HNRNPA1P45, DPH6, ENSG00000270500, TPST2P1, AC078909.1,
ENSG00000259380, ENSG00000276107, ENSG00000278621, SRP14, SRP14-DT, AC020658.5, IVD, BAHD1, RMDN3, DNAJC17, PPP1R14D, ENSG00000251161, DLL4, ENSG00000259521, JMJD7-PLA2G4B, JMJD7, AC020659.2, ENSG00000281269, EPB42, ENSG00000227973, RNU1-119P, SORD2P, ENSG00000235390, ENSG00000259433, COXFA4L3,
ENSG00000179362, AC091074.2, RNA5SP394, ENSG00000259773, RPL32P30, AP4E1, ENSG00000259378, AC023906.2, GNB5, ENSG00000259577, MYO5A, ENSG00000287500, ENSG00000259669, LOC105370829, ENSG00000259369, AC090517.2, MTCYBP23, LIPC-AS1, AC092756.1, GTF2A2, AC009654.1, ENSG00000240163, ENSG00000259481, DAPK2, ENSG00000270218,
CLPX, SLC24A1, SNORD13E, AAGAB, IQCH, AC027088.5, PAQR5-DT, AC027237.4, MIR629, LINC02205, KRT8P9, ENSG00000260576, AC100827.3, ENSG00000259440, REC114, STOML1, ISLR, AC090826.2, ENSG00000275527, CLK3, AC100835.1, CYP1A1, PPCDC, MAN2C1, ENSG00000261714,
ENSG00000260685, NRG4, ENSG00000278991, LOC101929457, LINGO1, DNAJA4, DNAJA4-DT, AC090607.4, RASGRF1, LOC100420205, AC023302.2, CEMIP, MIR549A, AC068870.1, ENSG00000286488, AC103858.2, ENSG00000284709, MEX3B, ENSG00000259637, TM6SF1, AC024270.5, AC024270.3, TUBAP4, ZSCAN2, RNU6-796P,
KLHL25, MRPS11, MRPL46, ABHD2, AC013565.3, MESP2, MIR5094, ENSG00000259273, AC087284.1, ENSG00000228998, IQGAP1, AC124248.2, RN7SL363P, FURIN, MAN2A2, CRAT37, FAM174B, RPL31P6, RGMA, AC108457.1, ENSG00000257060, LOC105370987, NOP35P1, ENSG00000258773, LINC00924,
ENSG00000259664, ENSG00000259266, ENSG00000261054, TTC23, LRRC28, ENSG00000259381, ENSG00000259586, SNRPA1, SNRPA1-DT, PCSK6, PCSK6-AS1, AC090164.3, ENSG00000259464, ENSG00000226942, POLR3K, SNRNP25, ENSG00000290038, LUC7L, NME4, ENSG00000261691, STUB1-DT, ENSG00000279441, FBXL16, MSLN, CCDC154,
AL031600.3, JPT2, ENSG00000278987, NUBP2, NOXO1, PRSS30P, OR1F1, ZNF263, ZNF174, ZSCAN32, IFT38, CREBBP, DNAAF8, UBN1, LOC124903639, ENSG00000270440, ENSG00000289107, AC018767.2, RN7SL743P, ENSG00000260764, AC087190.2, AC087190.1, ATF7IP2, ENSG00000280153, DEXI,
ENSG00000262420, AC010333.3, AC003009.1, ENSG00000242307, MIR365A, PDXDC1, AC026401.2, AF001548.1, RNU6-213P, ENSG00000260405, ENSG00000279415, ENSG00000280265, TMC5, TMC5-AS1, RNU4-46P, IQCK-AS1, GP2, ENSG00000280306, LOC107984888, MIR3680-1, METTL9, OTOA, LOC105371129, COG7, LOC124903667,
UBFD1, EARS2, ERN2, AC012317.1, ENSG00000278725, ENSG00000260908, LOC101928215, AC009093.2, AC009093.4, NPIPB11, SPN, ENSG00000280607, ENSG00000281348, MVP, ENSG00000238045, CORO1A, ENSG00000273724, SMG1P5, TBC1D10B, MIR4518, SETD1A, AC135048.3, ENSG00000279196, VKORC1, ENSG00000255439,
FUS, ITGAM, ENSG00000289930, VN1R66P, SHCBP1, ENSG00000259856, VPS35, ENSG00000261725, LINC02133, AC026470.2, ENSG00000262950, AC007861.2, ENSG00000279842, LOC100130602, HEATR3, ENSG00000259843, ENSG00000261047, HNRNPA1L3, ENSG00000261190, ENSG00000279427, AC026462.4, MTCH2P4, CHD9, RBL2, AC007497.1,
ENSG00000280454, ENSG00000259725, ENSG00000279030, LPCAT2, GNAO1-DT, ENSG00000261439, SLC12A3, AC023825.2, ENSG00000279803, ENSG00000279019, ENSG00000288753, AC009118.1, RNU6-1155P, CDH8-AS1, CDH8, ENSG00000259864, AC092138.1, TK2, ENSG00000288854, ENSG00000280416, ENSG00000280334, TRADD, FBXL8, ATP6V0D1, ATP6V0D1-DT,
AC027682.5, ENSG00000289618, RNU6-359P, ENSG00000279621, RNU6-1262P, SLC7A6OS, PRMT7, ENSG00000279693, ZFP90, CDH3, RNU7-42P, TMED6, ENSG00000259900, NQO1-AS1, WWP2, MIR140, ENSG00000221514, VAC14, CALB2, AC010547.2, AP1G1, ENSG00000242176, ENSG00000289937, ZFHX3-AS1, RNU7-71P,
ENSG00000280092, AC002044.1, ENSG00000279420, PDPR2P, AC009053.2, TMPOP2, ENSG00000261458, AC009054.2, AC009163.7, AC025287.3, ADAT1, CLEC3A, LINC01229, ENSG00000259867, C16orf46-AS1, ENSG00000280182, ENSG00000289067, ENSG00000260410, ATP2C2, KLHL36, ENSG00000260340, AC092275.1, AC092377.1, AC133540.1, AC092127.1,
AC018695.9, CLMB, COX4I1, EMC8, AC092723.4, AC092723.3, AC135012.2, LINC01082, ENSG00000268473, FOXC2, FOXL1, AC093519.2, AC126696.1, ENSG00000260443, SNAI3, ENSG00000224888, AC135782.2, AC010538.1, LOC124903889, AC144836.1, YWHAE, CRK, ENSG00000262810, RN7SL624P, LOC101927839,
TSR1, ENSG00000289388, ZMYND15, VMO1, GLTPD2, C17orf114, RN7SL784P, GP1BA, CAMTA2, ENSG00000262678, INCA1, SLC52A1, ZNF232, ZNF232-AS1, ZNF594, ZNF594-DT, C1QBP, WSCD1, PIMREG, ALOX12P2, RNASEK, BCL6B, ENSG00000262067, MIR324, NLGN2,
SLC35G6, SAT2, ENSG00000288748, ENSG00000288929, NDEL1, AC002091.1, MYH1, AC005323.1, AC015908.4, PIRT, ENSG00000284876, AC015908.2, ENSG00000289964, ENSG00000263684, MIR548H3, AC005304.2, AC005703.7, TEKT3, MIR1288, RNU6-767P, ENSG00000230273, MIEF2, AC127537.1, SMCR8, TOP3A,
SHMT1, ENSG00000227077, ENSG00000154874, ENSG00000291090, ENSG00000224126, LOC102724624, SLC47A1, ENSG00000266042, RN7SL426P, NATD1, AC129926.2, SYPL1P2, ENSG00000266786, AC005697.3, LOC124900402, ENSG00000266306, TNFAIP1, IFT20, UNC119, ENSG00000264138, ERAL1, NUFIP2, MIR4523, ANKRD13B, AC023389.1,
EFCAB5, ENSG00000264435, NSRP1, AC104984.2, hsa-mir-423, MIR423, MIR3184, TEFM, ADAP2, AC138207.9, ENSG00000265798, ENSG00000278977, MIR4724, MIR365BHG, AC007923.4, AC004253.1, ENSG00000265794, ENSG00000264373, ENSG00000264458, CCL2, AC004223.4, ENSG00000267315, AC015911.9, ENSG00000242660, ENSG00000267592,
GAS2L2, AC015849.4, CCL4, PIGW, MYO19, MIR378J, AC243585.1, HNF1B, NPEPPSP1, ENSG00000244086, AC006441.3, ENSG00000277426, ENSG00000266048, ENSG00000266101, PPP1R1B, TCAP, MIEN1, IKZF3, ENSG00000287644, KRT223P, ENSG00000264488, KRTAP2-2, KRTAP4-6, KRTAP4-2, KRT38,
KRT15, MIR5010, HSD17B1P1, HSD17B1-AS1, AC100793.2, MIR6781, AOC2, G6PC1, ENSG00000285057, ENSG00000267681, LINC02594, WHSC1L2P, ENSG00000267604, G6PC3, MIR6782, ENSG00000267750, RN7SL258P, FZD2, HEXIM1, AC142472.1, HEXIM2-AS2, SPATA32, ENSG00000262539, RPS7P11, ENSG00000262879,
OSBPL7, LRRC46, MRPL10, ENSG00000263798, AC018521.4, SNX11, MIR1203, SKAP1-AS2, HOXB-AS3, HOXB-AS4, IGF2BP1, AC091133.3, B4GALNT2, PHB1, FAM117A, KAT7, COL1A1, TMEM92, ENSG00000262759, RPL5P33, AC006141.1, UTP18, AC034268.2, AC015943.1, MMD,
ANKFN1, SCPEP1, MIR142HG, ENSG00000241462, MIR301A, ENSG00000278863, RNFT1, RNFT1-DT, ENSG00000267526, ENSG00000267416, CA4, SEPTIN7P12, KRT18P61, AC005746.1, ENSG00000289926, LINC02875, AC005901.1, ENSG00000263887, EFCAB3, AC005828.2, KCNH6, ICAM2, AC005803.1, ERN1, SNORA50C,
ENSG00000281311, RGS9, RNA5SP447, ENSG00000279361, AC005332.3, LRRC37A16P, AC005495.2, ABCA5, ENSG00000278972, LINC01483, AC011990.1, LINC02097, VCF1, MTNAP1, SDK2-AS1, LINC02074, NHERF1, ENSG00000266036, MIR3615, ARMC7, ENSG00000279035, AC022211.3, RECQL5, SAP30BP, GALK1,
FBF1, GALR2, PRPSAP1, LOC105274304, RNY4P36, MGAT5B, SEPTIN9-DT, AC021683.5, TMEM235, RBFOX3, AC100791.1, LOC124904072, CCDC40, RNF213, ENSG00000290024, RPL31P7, CHMP6, LMTK1, AC110285.4, AC139530.1, ENSG00000262660, MRPL12, ANAPC11, RAC3, ENSG00000287737,
SECTM1, RAB40B, FN3K, TBCD, THOC1, ENSG00000263884, AP000915.1, AP000915.2, CETN1, AP001178.3, AP001020.1, AP000894.4, AC019183.1, ENSG00000264150, MYL12A, AP005329.3, ENSG00000266373, MIR3976HG, L3MBTL4-AS1, LOC124904381, GACAT2, TWSG1, AP001033.3, AP005432.1, RAB31,
AP005271.1, ENSG00000266604, AP001180.2, ENSG00000267371, LDLRAD4-AS1, LDLRAD4-AS3, AP005131.1, MC2R, ENSG00000267150, RNU6-1021P, OR4K8P, GREB1L, SNRPD1, GATA6, GATA6-AS1, RBBP8-AS1, AC007922.1, ENSG00000287611, AC018697.1, AC104961.1, ENSG00000263862, AC012588.1, ENSG00000266184, LOC107985126, DSC2,
SLC25A52, ENSG00000280380, RNF125, ENSG00000263917, RPS27P28, LOC105372058, DTNA-AS1, LOC105372061, ENSG00000267797, RPL12P40, AC100781.1, RPL7AP66, ENSG00000289833, PIK3C3, AC087683.3, ENSG00000267716, ENSG00000267097, AC023421.1, SLC14A1, LOC100422497, ARK2N, ENSG00000279829, CTIF, ENSG00000266905, AC044840.1,
SNORD58A, RPL17-C18orf32, SMUG1P1, AC012433.2, SMAD4, LINC01630, ENSG00000266003, LINC01917, DYNAPP2, RPL21P126, AC027584.1, LINC01905, AC006305.2, ONECUT2, LINC03110, AC104365.3, AC090213.1, RPLP0P12, AC090409.2, AC064801.1, SERPINB2, ENSG00000275448, AC023394.2, PRPF19P1, RPL31P9,
ENSG00000264444, ENSG00000266304, LOC105372187, LOC124904358, AC090398.1, C18orf63, ENSG00000287295, AC090338.1, AC090457.1, LINC01893, AC103808.2, LOC105372209, AC103808.1, ZNF516, ZNF516-DT, MBP, ENSG00000263146, ENSG00000279416, ENSG00000282339, ENSG00000282508, ENSG00000267751, SBNO2, FAM174C, AC012615.1, ABHD17A,
AC005306.1, ENSG00000267180, PEAK3, LMNB2, LINC01775, DIRAS1, AC006538.4, ENSG00000288906, ENSG00000279599, MATK, FSD1, MPND, ENSG00000267938, AC007292.2, SEMA6B, MIR7-3HG, ENSG00000290068, ARRDC5, UHRF1, ENSG00000267550, SAFB2, SAFB, CATSPERD, FUT6, ENSG00000280394,
MLLT1, ACER1, RPL7P50, ENSG00000268758, ZNF557, MBD3L3, PEX11G, RPS27AP19, ENSG00000269711, EVI5L, ADAMTS10, ENSG00000267154, OR1M1, ZNF559, ZNF559-ZNF177, FBXL12, MIR5589, SHFL, EIF3G, ICAM1, ICAM5, FDX2, PDE4A, MIR7974, ZNF653,
ENSG00000267477, RN7SL833P, ZNF439, ZNF69, ZNF433, ZNF433-AS1, RNA5SP467, ZNF136, LOC100289333, MTCO2P27, MTCO1P27, MAN2B1, WDR83, FBXW9, JUNB, MAST1, GADD45GIP1, DAND5, ENSG00000267512, ZSWIM4, DCAF15, AC011509.3, ENSG00000267147, PKN1, NDUFB7,
ENSG00000268564, AKAP8L, ENSG00000225067, ENSG00000267135, ENSG00000277766, AC008894.1, ENSG00000289330, C19orf44, CALR3, AC008764.2, CPAMD8, PGLS, PGLS-DT, AC010618.2, B3GNT3, ARRDC2, LRRC25, ISYNA1, FKBP8, CRTC1, SLC25A42, ZNF93, ENSG00000268461, ENSG00000268272, ENSG00000279404,
ZNF714, RNA5SP469, COX16P1, VN1R83P, ZNF493, ENSG00000274503, AC073539.1, ZNF730, BNIP3P37, ZNF91, ZNF675, ENSG00000267924, ENSG00000267630, AC005381.1, RPL9P32, AC008507.2, ZNF536, AC005597.1, ENSG00000280061, LINC02841, AC011525.1, LINC01837, ENSG00000267779, DPY19L3, ANKRD27,
RGS9BP, ENSG00000243864, ENSG00000277013, ENSG00000257074, HPN-AS1, ENSG00000285526, MAG, CD22, ENSG00000268222, ENSG00000283479, COX6B1, RN7SL402P, WDR62, COX7A1, ENSG00000267005, ZNF146, ZNF382, AC074138.1, ZNF790-AS1, ZNF420, ZNF781, ZNF607, ENSG00000267552, AC093227.3, ENSG00000291089,
DPF1, ENSG00000269547, PAK4, ENSG00000213926, MIR4530, EID2B, MIR641, ENSG00000268975, CYP2B6, ENSG00000224476, RN7SL718P, CEACAM4, CEACAM6, ZNF574, ENSG00000289115, POU2F2, ENSG00000288671, MEGF8, LOC732229, IRGQ, ENSG00000283525, KCNN4, AC006213.2, ENSG00000267191, ZNF222,
ENSG00000267022, ENSG00000267144, ENSG00000279103, ZNF233, ENSG00000224366, AC092306.1, ENSG00000267282, RELB, ERCC2, RTN2, PGLYRP1, IGFL4, PNMA8A, AC093503.2, DACT3, ENSG00000211513, STRN4, FKRP, SAE1, C5AR1, KPTN, ENSG00000268061, AC011466.3, ENSG00000269321, AC008403.3,
BCAT2, AC026803.1, DHDH, ENSG00000269706, CGB7, ENSG00000235555, CD37, ENSG00000268157, GFY, SNORD35B, MIR6799, LOC105372435, ENSG00000269352, PNKP, SIGLEC16, ENSG00000289950, SYT3, ACP4, KLKP1, AC063977.6, LOC100133225, NKG7, ENSG00000268711, ENSG00000270248, ENSG00000243680,
AC011468.3, ZNF836, ENSG00000267827, AC010320.1, ZNF880, ENSG00000277977, NDUFV2P1, ENSG00000228323, CNOT3, RPS9, ENSG00000224579, MIR4752, AC245884.9, AC245884.8, LENG8, ENSG00000238094, KIR2DL1, NLRP7, GP6, RDH13, RPL28, ZNF628, U2AF2, EPN1, AC010525.1,
NLRP11, AC006116.5, AC006116.6, ENSG00000274777, AC005261.3, ZNF671, ZNF606, ZNF329, ZNF497, ENSG00000252211, ENSG00000269054, ZNF324B, RNU6-1337P, FAM110C, ENSG00000283766, ENSG00000232057, ENSG00000224885, DCDC2C, AC010907.1, ENSG00000229550, ENSG00000252238, LINC01810, ENSG00000223884, AC007463.1, ENSG00000242136,
CPSF3, ENSG00000240960, ENSG00000270488, SLC66A3, LOC105373429, RNA5SP84, ENSG00000239899, LOC100506405, ENSG00000290030, MIR3125, AC113608.2, MYCNOS, ENSG00000226041, RN7SKP168, RAD51AP2, GEN1, LINC00954, RPS16P2, ENSG00000235411, AC012065.3, LDAH, ENSG00000270654, RNA5SP87, RN7SL610P, HADHA,
HADHB, AGBL5-AS1, OST4, RBKS, AC104695.3, PCARE, LBH, ENSG00000280154, ENSG00000223951, ENSG00000187999, LINC01318, ENSG00000290100, ENSG00000225402, ENSG00000280276, AC009229.2, LINC01794, EML4, EML4-AS1, ENSG00000289082, LRPPRC, ENSG00000288707, SRBD1, AC093732.2, AC073283.2, RN7SKP119,
AC009975.2, RNU7-172P, CIMIP6, SPTBN1, ENSG00000290071, ENSG00000289606, AC012358.3, PPP4R3B-DT, PPP4R3B, EFEMP1, MIR216B, PAPOLG, REL, AC016747.3, AC107081.2, AC093159.1, EHBP1-AS1, ENSG00000270354, LOC105374769, ENSG00000214533, ENSG00000232046, PPP3R1, GKN1, ENSG00000289250, ENSG00000231414,
LINC01143, VAX2, ENSG00000277764, RPS15AP13, PRADC1, ENSG00000204872, C2orf78, DGUOK-AS1, AC073263.1, SLC4A5, DCTN1-AS1, LBX2, LBX2-AS1, AC005041.3, ENSG00000233872, LINC01291, ENSG00000230477, AC005034.3, GCFC2, AC005034.6, SUCLA2P2, ENSG00000228209, RNU6-561P, AC016716.2, ENSG00000228225,
AC106874.1, ENSG00000235847, ENSG00000186854, TMSB10, CAPG, RNF181, ENSG00000288858, GNLY, CENPNP1, MIR4435-1, FABP1, IGKC, IGKV5-2, ENSG00000224607, AC103563.2, PROM2, TMEM127, AC021188.1, NCAPH, LOC105373496, MIR3127, LONRF2, ENSG00000270699, CNOT11, ENSG00000205716,
AC007278.1, SLC9A2, TMEM182, AC073987.1, ENSG00000236141, AC068535.2, POU3F3, AC018730.1, UXS1, AC108868.1, AC016994.1, SULT1C3, ENSG00000271284, LIMS1-AS1, RPL10P5, ANAPC1, AC093675.1, AC012442.1, SLC20A1, IL1A, IL38, ENSG00000289035, DDX11L2, RNU2-41P, MTND1P28,
ENSG00000290590, ENSG00000226856, EN1, MARCO, TMEM177, MTATP6P26, RNA5SP102, AC068282.2, AC012306.2, CCDC74B, AMER3, ENSG00000230992, NCKAP5-AS1, AC011243.1, NCKAP5, ENSG00000200708, ENSG00000289534, MGAT5, LCT-AS1, ENSG00000289974, ENSG00000231758, ENSG00000279166, RPL6P5, LOC100420430, RNU6-692P,
RNA5SP106, RNU2-9P, LYPD6, MMADHC, MMADHC-DT, MIR4773-1, MIR4773-2, STAM2, AC079790.2, RPLP0P7, AC013731.1, CCDC148-AS1, BAZ2B, MARCHF7, LY75, LY75-CD302, LINC02478, ENSG00000225813, LOC101929532, KCNH7, ENSG00000224490, STK39, MIR4774, ENSG00000275414, GAD1,
AC007405.2, ENSG00000228507, CYBRD1, DYNC1I2, SP9, ENSG00000280414, HOXD9, HOXD4, MIR10B, MTX2, AC092162.2, MIR3128, ENSG00000279598, TTN, NEUROD1, CERKL, AC013733.1, AC093639.3, LOC124900518, AC097500.1, MIR561, ENSG00000174325, PMS1, MSTN, AC093388.1

Transcription factor: CEBPB (CCAAT enhancer binding protein beta)
